# negative regulation of response to endoplasmic reticulum stress

Organism: Rattus norvegicus
Source: Gene Ontology annotations
Aspect: biological process
Evidence codes: IEA electronic annotation; IMP mutant phenotype; ISO sequence orthology; ISS sequence or structural similarity

Any process that stops, prevents or reduces the frequency, rate or extent of a response to endoplasmic reticulum stress.

Genes annotated directly (3):
- Clu (clusterin): involved in, ISO
- Sigmar1 (sigma non-opioid intracellular receptor 1): involved in, IMP PMID:28667101
- Wfs1 (wolframin ER transmembrane glycoprotein): involved in, IEA; ISO

Genes annotated directly: involved in, ISS; ISO (5):
- Alox5 (arachidonate 5-lipoxygenase)
- Aqp11 (aquaporin 11)
- Lpcat3 (lysophosphatidylcholine acyltransferase 3)
- Nr1h2 (nuclear receptor subfamily 1, group H, member 2)
- Nr1h3 (nuclear receptor subfamily 1, group H, member 3)

Further genes annotated to more specific terms (43):
Abca7, Akt1, Akt2, Akt3, Atad3a, Atf6b, Bcl2l1, Bfar, Creb3, Creb3l1, Crebrf, Ddrgk1, Dnajb9, Grina, Herpud1, Hspa1a, Hspa1b, Hspa5, Hyou1, Ikbkg, Lrrk2, Mir199a2, Nck1, Nck2, Ngf,
Opa1, Park7, Pdia6, Pdx1, Prkn, Ptpn1, Selenos, Sgta, Svip, Syvn1, Tmbim6, Txndc12, Ubxn1, Ubxn2a, Ufl1, Usp14, Usp25, Xbp1

Identifier: GO:1903573
Synonyms: down regulation of cellular response to endoplasmic reticulum stress; down regulation of ER stress response; down regulation of response to endoplasmic reticulum stress; down regulation of response to ER stress; down-regulation of cellular response to endoplasmic reticulum stress; down-regulation of ER stress response
Parent terms: is a negative regulation of cellular process; is a negative regulation of response to stimulus; is a regulation of response to endoplasmic reticulum stress
Regulates: negatively regulates response to endoplasmic reticulum stress
Child terms with annotated genes: negative regulation of endoplasmic reticulum unfolded protein response (20); negative regulation of endoplasmic reticulum stress-induced intrinsic apoptotic signaling pathway (22); negative regulation of ERAD pathway (7)
